lateral mesoderm development
Macaca mulatta, Gene Ontology annotations

The process whose specific outcome is the progression of the lateral mesoderm over time, from its formation to the mature structure.

Identifier: GO:0048368
Synonyms: lateral plate mesoderm development
Parent terms: is a mesoderm development; is a mesenchyme development
Child terms with annotated genes: determination of left/right asymmetry in lateral mesoderm (5); lateral mesoderm morphogenesis (1)
Aspect: biological process
Evidence codes: IEA electronic annotation

Genes annotated directly (1):
- MESP1 (mesoderm posterior bHLH transcription factor 1): involved in, IEA

Further genes annotated to more specific terms (6):
- CITED2 (Cbp/p300 interacting transactivator with Glu/Asp rich carboxy-terminal domain 2)
- NODAL (nodal growth differentiation factor)
- SHH (sonic hedgehog signaling molecule)
- SMAD2 (SMAD family member 2)
- SMO (smoothened, frizzled class receptor)
- TAF10 (TATA-box binding protein associated factor 10)
